X Chromosome
Homo sapiens, miEAA, miRWalk Organs mature

microRNAs (6):
- hsa-miR-106a-5p
- hsa-miR-19b-3p
- hsa-miR-92a-3p
- hsa-miR-221-3p
- hsa-miR-20b-5p
- hsa-miR-222-3p
